Organism: Mus musculus
Source: miEAA, GO Annotations indirect mature

microRNAs (170):
mmu-miR-103-3p, mmu-miR-106b-5p, mmu-miR-10a-5p, mmu-miR-10b-5p, mmu-miR-1187, mmu-miR-1188-5p, mmu-miR-1190, mmu-miR-1192, mmu-miR-1195, mmu-miR-1198-5p, mmu-miR-1199-5p, mmu-miR-122-5p, mmu-miR-124-3p, mmu-miR-1251-5p, mmu-miR-125b-5p, mmu-miR-128-3p, mmu-miR-132-3p, mmu-miR-133a-3p, mmu-miR-134-5p, mmu-miR-137-3p, mmu-miR-141-3p, mmu-miR-145a-5p, mmu-miR-148a-3p, mmu-miR-148b-3p, mmu-miR-149-5p,
mmu-miR-151-5p, mmu-miR-152-3p, mmu-miR-155-5p, mmu-miR-15a-5p, mmu-miR-15b-5p, mmu-miR-16-5p, mmu-miR-17-5p, mmu-miR-181a-5p, mmu-miR-182-5p, mmu-miR-185-5p, mmu-miR-18a-5p, mmu-miR-1904, mmu-miR-1906, mmu-miR-1907, mmu-miR-1927, mmu-miR-1933-3p, mmu-miR-1941-5p, mmu-miR-1943-5p, mmu-miR-195a-5p, mmu-miR-1960, mmu-miR-1968-5p, mmu-miR-199a-5p, mmu-miR-19b-3p, mmu-miR-1a-3p, mmu-miR-200a-3p,
mmu-miR-202-5p, mmu-miR-204-5p, mmu-miR-205-5p, mmu-miR-208a-3p, mmu-miR-208a-5p, mmu-miR-208b-3p, mmu-miR-20a-5p, mmu-miR-210-3p, mmu-miR-212-3p, mmu-miR-2136, mmu-miR-214-3p, mmu-miR-21a-5p, mmu-miR-22-3p, mmu-miR-223-3p, mmu-miR-23a-3p, mmu-miR-23b-3p, mmu-miR-24-3p, mmu-miR-26a-5p, mmu-miR-27a-3p, mmu-miR-297a-5p, mmu-miR-297b-3p, mmu-miR-298-5p, mmu-miR-29a-3p, mmu-miR-29a-5p, mmu-miR-29b-3p,
mmu-miR-29c-3p, mmu-miR-301b-3p, mmu-miR-3065-5p, mmu-miR-3066-5p, mmu-miR-3071-5p, mmu-miR-3075-5p, mmu-miR-3079-5p, mmu-miR-3082-5p, mmu-miR-3089-5p, mmu-miR-3090-5p, mmu-miR-3095-5p, mmu-miR-3098-3p, mmu-miR-30e-5p, mmu-miR-31-5p, mmu-miR-3102-3p, mmu-miR-3105-3p, mmu-miR-322-5p, mmu-miR-324-3p, mmu-miR-329-3p, mmu-miR-335-3p, mmu-miR-338-3p, mmu-miR-338-5p, mmu-miR-339-5p, mmu-miR-340-5p, mmu-miR-344-3p,
mmu-miR-344c-3p, mmu-miR-344f-3p, mmu-miR-346-3p, mmu-miR-3473a, mmu-miR-3473c, mmu-miR-3473d, mmu-miR-34a-3p, mmu-miR-34a-5p, mmu-miR-34b-5p, mmu-miR-362-3p, mmu-miR-362-5p, mmu-miR-384-3p, mmu-miR-3971, mmu-miR-425-5p, mmu-miR-429-3p, mmu-miR-434-3p, mmu-miR-449a-5p, mmu-miR-453, mmu-miR-466a-3p, mmu-miR-466a-5p, mmu-miR-466d-3p, mmu-miR-466d-5p, mmu-miR-466e-3p, mmu-miR-466e-5p, mmu-miR-466f-3p,
mmu-miR-466h-3p, mmu-miR-466i-3p, mmu-miR-466i-5p, mmu-miR-466k, mmu-miR-466l-3p, mmu-miR-466l-5p, mmu-miR-466m-3p, mmu-miR-466o-3p, mmu-miR-466p-5p, mmu-miR-466q, mmu-miR-467a-5p, mmu-miR-467f, mmu-miR-467g, mmu-miR-494-3p, mmu-miR-495-3p, mmu-miR-497a-5p, mmu-miR-499-5p, mmu-miR-500-3p, mmu-miR-501-3p, mmu-miR-503-5p, mmu-miR-505-5p, mmu-miR-5101, mmu-miR-511-3p, mmu-miR-5135, mmu-miR-541-5p,
mmu-miR-582-5p, mmu-miR-590-5p, mmu-miR-654-3p, mmu-miR-665-3p, mmu-miR-669c-3p, mmu-miR-669d-5p, mmu-miR-669f-3p, mmu-miR-674-5p, mmu-miR-706, mmu-miR-709, mmu-miR-758-3p, mmu-miR-761, mmu-miR-767, mmu-miR-7a-5p, mmu-miR-7b-5p, mmu-miR-876-5p, mmu-miR-878-5p, mmu-miR-882, mmu-miR-883a-5p, mmu-miR-9-5p

microRNA set: extrinsic apoptotic signaling pathway in absence of ligand (GO:0097192)
